BORCS6 (Homo sapiens): relations recorded in MSigDB transcription factor motif sets

BORCS6 has its expression controlled by ETS2; GTF2A1; GTF2A2; POU3F1; STAT5A; STAT6; ZNF384.